Organism: Homo sapiens
Source: Harmonizome dataset NURSA Protein Complexes
Set type: protein complex
Association: protein-protein complex associations by identification of protein in complex recovered using IP-MS
Measurement: protein complex by immuno-precipitation followed by mass spectrometry

Genes (63):
AGGF1, ZNF830, HNRNPU, HSPD1, NUP107, PLEC, DNAH8, SEPTIN10, TUBB4B, TUBB2A, AHNAK, HSPA2, TRIP13, DNA2, PCMT1, EXOSC10, NDRG1, EPS15L1, ACTG1, GTF2I, PRMT1, CKAP5, TUBA3E, EIF4A3, WTAP,
FLNA, DDX5, HSPA8, DCD, DSG1, CD2AP, AGAP3, ANKZF1, ADAMTS12, C4B, HSPA1B, HSPA5, DNM1L, DSP, TUBB6, SMC2, NUMA1, HSPB1, TUBB, TUSC1, DPPA4, MAD1L1, PUF60, CLTC, HSPA6,
ANKRD13C-DT, U2AF1, IARS1, RIF1, HNRNPK, PCBP2, AIM2, CCDC71, LMNA, FASN, HSP90AB1, SPACA7, VIM

Gene list: BL5722 (ZNF830)
